# SNX3

Organism: Homo sapiens
Source: Enrichr library BioPlex 2017
Set type: proteins that physically interact with the named protein or belong to its complex
Resource: http://bioplex.hms.harvard.edu/

Genes (18):
ARL6IP6 CAV3 CYP1A1 FCGRT FGB HSD17B6 MANSC1 MBD5 MRAP2 SCNM1 SERPINB5 SETD3 SIRT4 SLC1A1 SNRNP27 SPRY2 TAS2R41 USP47
